positive regulation of developmental growth
Caenorhabditis elegans, Gene Ontology annotations

Any process that activates, maintains or increases the rate of developmental growth.

Identifier: GO:0048639
Synonyms: up regulation of developmental growth; up-regulation of developmental growth; upregulation of developmental growth
Parent terms: is a positive regulation of growth; is a regulation of developmental growth; is a positive regulation of developmental process
Regulates: positively regulates developmental growth
Child terms with annotated genes: positive regulation of multicellular organism growth (46); positive regulation of axon extension (13); positive regulation of synaptic assembly at neuromuscular junction (9); positive regulation of organ growth (4); positive regulation of sprouting of injured axon (9); positive regulation of dendrite extension (2)
Aspect: biological process
Evidence codes: IEA electronic annotation; IMP mutant phenotype

Genes annotated directly (4):
- daf-22 (Non-specific lipid-transfer protein-like 2): involved in, IMP PMID:19496754
- sma-4 (Dwarfin sma-4;MH2 domain-containing protein): involved in, IEA
- dhs-28 (Ketoreductase domain-containing protein): involved in, IMP PMID:19496754
- sma-3 (Dwarfin sma-3): involved in, IEA

Further genes annotated to more specific terms (64):
cnnm-3, pept-1, grdn-1, tsp-21, mlk-1, cnnm-1, swsn-1, sma-1, phb-1, aex-5, umps-1, dss-1, dpy-18, sma-6, unc-5, nsun-1, dbl-1, bli-4, unc-104, unc-26, sma-2, unc-40, sam-4, lin-35, dpy-11,
wdr-23, zag-1, sma-10, sma-9, cebp-1, dlk-1, mek-1, unc-53, hst-2, fsn-1, nac-2, egl-3, unc-10, adt-2, let-653, rig-6, kpc-1, kin-29, pde-2, hse-5, mkk-4, sma-5, ets-4, daf-2, phb-2,
daf-4, pmk-3, nhx-2, spc-1, mak-2, ima-3, daf-16, dpy-1, egl-21, raga-1, unc-44, lrp-1, drag-1, gld-3
